respiratory chain complex
Canis lupus familiaris, Gene Ontology annotations

Any protein complex that is part of a respiratory chain.

Identifier: GO:0098803
Synonyms: respirasome
Parent terms: is a protein-containing complex
Child terms with annotated genes: proton-transporting ATP synthase complex (69); respiratory chain complex I (58); respiratory chain complex II (succinate dehydrogenase) (3); respiratory chain complex III (7); respiratory chain complex IV (51)
Aspect: cellular component
Evidence codes: IBA biological aspect of ancestor; IEA electronic annotation

Genes annotated directly (6):
- A0A8I3N7W0: part of, IBA
- COX7A1 (cytochrome c oxidase subunit 7A1): part of, IBA
- LOC119863903 (cytochrome c oxidase subunit 7A2, mitochondrial): part of, IBA
- NDUFA13 (NADH:ubiquinone oxidoreductase subunit A13): located in, IEA
- UQCRC1 (ubiquinol-cytochrome c reductase core protein 1): part of, IEA
- UQCRH (ubiquinol-cytochrome c reductase hinge protein): part of, IEA

Further genes annotated to more specific terms (183):
A0A8I3P890, A0A8I3QA49, UQCRC2, A0A8I3NZZ6, NDUFA10, NDUFB10, A0A8I3PC93, NDUFB6, A0A8I3N496, LOC119866701, A0A8I3PF81, A0A8I3RZC5, COX2, A0A8I3RUB0, ATP5F1A, F1PKU9, A0A8I3P5G0, A0A8I3PI57, NDUFA6, A0A8I3MUX8, COX7B2, A0A8I3PM93, NDUFS8, NDUFA5, LOC102156136,
ATP5ME, ATP5PF, LOC477508, SDHC, A0A8I3P0U7, A0A8I3SBB6, ATP5MK, A0A8I3P9E7, A0A8I3P6P5, A0A8I3S1H3, NDUFA8, A0A8I3P4I3, LOC610725, MT-CO1, LOC100684983, A0A8I3Q4K5, A0A8I3PUD1, ATP6, LOC102156642, NDUFB1, A0A8I3P4W9, LOC119866674, A0A8I3P9C2, A0A8I3RYY3, COX5B,
CYTB, MT-CO3, NDUFB2, NDUFS5, NDUFB3, A0A8I3PRV7, ATP5F1E, LOC608048, A0A8I3NMT8, ATP5F1C, A0A8I3PXG0, LOC100683222, A0A8I3MKT0, A0A8I3PKI6, A0A8I3RXW2, A0A8I3MKF7, NDUFV2, NDUFAF2, COX5A, A0A8I3RZX0, NDUFS6, A0A8I3PXU1, LOC612644, A0A8I3Q3V2, ATP5MJ,
A0A8I3RTA5, NDUFS2, A0A8I3RUV0, A0A8I3S4V2, A0A8I3PFP3, A0A8I3NKZ9, LOC102153059, NDUFV1, NDUFB5, A0A8I3Q7X5, A0A8I3NTN5, A0A8I3N0R2, A0A8I3S710, UQCRFS1, A0A8I3NUP2, ND4L, COX4I2, A0A8I3NVJ4, NDUFA1, A0A8I3RTP7, ATP5PO, LOC102154486, A0A8I3P3A2, ND2, A0A8I3NCN2,
ND5, NDUFS1, A0A8I3N318, COX4I1, ATP5F1B, ATP8, E2RHH8, ATP5MG, LOC100688724, LOC100855425, A0A8I3NPM4, ND3, A0A8I3MLJ4, ATP5MC3, NDUFA2, NDUFB8, ATP5F1D, A0A8I3Q3I7, ATP5MC1, NDUFAB1, NDUFS4, NDUFA12, A0A8I3MA15, A0A8I3NU45, LOC106558390,
NDUFA9, A0A8I3N418, A0A8I3NYX1, A0A8I3MTJ4, A0A8I3PSZ0, A0A8I3Q3T4, COX6B2, ATP5MC2, LOC119872230, COX7A2L, A0A8I3Q2Z9, NDUFC1, SDHD, A0A8I3N5P6, LOC100684842, ND1, NDUFA3, LOC102151342, NDUFS3, A0A8I3N6B7, NDUFB9, LOC119876114, A0A8I3PYV1, LOC102151754, COX6A2,
NDUFB7, LOC100683076, NDUFB4, ND4, LOC482600, COX7A2, UQCR11, A0A8I3NQ83, LOC102154372, LOC102156885, NDUFA11, LOC102155410, SDHA, LOC100685007, A0A8I3NMI0, A0A8I3RTM4, LOC119867101, A0A8I3P208, A0A8I3MB71, A0A8I3Q3L5, NDUFA7, A0A8I3NWB8, LOC119868178, LOC119866325, A0A8I3MMT1,
A0A8I3NJN4, NDUFS7, UQCRQ, A0A8I3P7K9, A0A8I3PDM7, LOC100682956, LOC119872525, A0A8I3N4Z7
